Organism: Homo sapiens
Source: Harmonizome dataset TISSUES Text-mining Tissue Protein Expression Evidence Scores
Set type: tissue
Association: protein-tissue associations from automated text-mining of biomedical literature
Measurement: association by text-mining

Genes (67):
EWSR1, FLI1, GYG2, C8A, SLC25A37, MIR130B, COL11A2, TNK2, COL11A2P1, GYG1, SFRP5, SIM1, APLP2, ZNF77, PIGF, ENO2, IGF1R, LYN, PDGFC, TAPBP, MIR145, TNFSF10, CD226, PLD2, SFRP2,
CD177, LDB3, KLK4, DDX19B, PYY, EEF1A1P6, FER, MRPS7, AXL, SFRP1, CIITA, CDK4, EEF1A1, NR0B1, FUS, WNT5A, MDK, IGFBP3, KMT2A, NPY, HPSE, IL15, OXA1L, DKK1, CADM1,
JUN, CASP8, VCAN, COL1A1, PDGFRB, CYP1B1, TSPO, GLB1, IGF1, PROS1, FGF2, MDM2, FGFR1, IGF2, RB1, NGF, IRS1

Set: ewing's sarcoma cell line
A malignant primary bone tumour that arises most commonly in the first three decades of life. (BRENDA Tissue and Enzyme Source Ontology, BTO_0004201)
